Organism: Arabidopsis thaliana
Source: Gene Ontology annotations
Aspect: biological process
Evidence codes: IBA biological aspect of ancestor; IEA electronic annotation; IGI genetic interaction; IMP mutant phenotype

Genes annotated directly (5):
- AT3G23020 (Tetratricopeptide repeat (TPR)-like superfamily protein): acts upstream of or within, IGI with AT5G55580 PMID:32779277
- AT5G55580 (Mitochondrial transcription termination factor family protein): acts upstream of or within, IMP PMID:32779277
- CRY1 (cryptochrome 1): acts upstream of or within, IMP PMID:17075038
- EX2 (UvrB/UvrC domain protein (DUF3506)): acts upstream of or within, IGI with EX1 PMID:22797473 | involved in, IEA; IBA
- EX1 (UvrB/UvrC domain protein (DUF3506)): acts upstream of or within, IGI with EX2 PMID:22797473 | involved in, IEA; IBA

GO term: singlet oxygen-mediated programmed cell death
Programmed cell death induced by singlet oxygen. Programmed cell death is the cell death resulting from activation of endogenous cellular processes.
Identifier: GO:0010343
Synonyms: programmed cell death in response to singlet oxygen
Parent terms: is a programmed cell death in response to reactive oxygen species; part of cellular response to singlet oxygen
